Gene set: Complement Component 2 Deficiency
Species: Homo sapiens
Database: Harmonizome dataset DisGeNET Gene-Disease Associations
Description: NT MGI. (Human Disease Ontology, DOID_0060295)
Link: https://www.disgenet.org/browser/0/1/0/C3150275
Set type: disease
Association: gene-disease associations curated from genetic association studies
Measurement: genetic association by data aggregation from genome-wide association and other genetic association studies

Genes (11):
- ACADVL (acyl-CoA dehydrogenase very long chain)
- C2 (complement C2)
- C4A (complement C4A (Chido/Rodgers blood group))
- C4B (complement C4B (Chido/Rodgers blood group))
- C4B_2 (complement component 4B (Chido/Rodgers blood group), copy 2)
- CFH (complement factor H)
- CYP21A2 (cytochrome P450 family 21 subfamily A member 2)
- HLA-A (major histocompatibility complex, class I, A)
- HLA-DRB5 (major histocompatibility complex, class II, DR beta 5)
- MBL2 (mannose binding lectin 2)
- OTOA (otoancorin)
